Disease: carpal tunnel syndrome 2
Species: Rattus norvegicus
Database: Alliance of Genome Resources disease annotations
Description: A carpal tunnel syndrome that has material basis in heterozygous mutation in the COMP gene on chromosome 19p13.11.
Identifier: DOID:0070467
Synonyms: CTS2
Parent terms: is a autosomal dominant disease; is a carpal tunnel syndrome
Evidence codes: IEA electronic annotation

Associated genes (1):
- Comp (cartilage oligomeric matrix protein): implicated via orthology, IEA based on COMP (Hsa)
